Organism: Mus musculus
Source: miEAA, GO Annotations indirect mature

microRNAs (4):
- mmu-miR-297a-5p
- mmu-miR-329-3p
- mmu-miR-362-3p
- mmu-miR-362-5p

microRNA set: chaperonin-containing T-complex (GO:0005832)
